# blood vessel morphogenesis

Organism: Danio rerio
Source: FishEnrichr library Phenotype GeneRIF Predicted zscore
Set type: genes predicted for the term from their co-expression with genes already linked to it

Genes (86):
ackr3b acvrl1 add3a adgrg6 akt2 atr bcl2a bhlha15 cav1 cavin1b cbfb ccdc80 ccl25b cisha col18a1a crabp2b creb3l2 crip2 crispld2 cxcl18b dlx2a dlx3b dpt dusp4 dusp6
egfra egr1 fgf10a fgf10b fgfrl1a fosab fosl2 foxc1b gadd45ba gfi1aa gja4 gli2a hapln1a ifitm1 itgb1a jdp2b kank2 klf4 lama5 mmp14a mmp14b mmp15b mmp2 msrb3 mvp
myo1b nocta ntn1a otol1a p4ha2 pard6gb pax3a pcsk5a pdgfrb pdlim7 pdx1 piezo1 plod1a rbm24a rpl5a s100s sdc2 sdc4 slc17a8 slc20a1b socs3a spry4 stat6 tars1 tbx18
tcf21 tfap2a timp2a tmc2a urp1 vegfd wls wt1a wt1b zeb2a znf503
